Organism: Gallus gallus
Source: Gene Ontology annotations
Aspect: biological process
Evidence codes: IEA electronic annotation

Genes annotated directly: involved in, IEA (7):
TLR4, HAS2, PDGFRB, SYAP1, HYAL1, MTSS1L, CORO1B

GO term: cellular response to platelet-derived growth factor stimulus
Any process that results in a change in state or activity of a cell (in terms of movement, secretion, enzyme production, gene expression, etc.) as a result of a platelet-derived growth factor stimulus.
Identifier: GO:0036120
Synonyms: cellular response to PDGF stimulus
Parent terms: is a response to platelet-derived growth factor; is a cellular response to growth factor stimulus
